Organism: Mus musculus
Source: singleCellBase
Tissue: Muscle

Markers, PMID 32248062 (1):
Acp5

Cell type: Monocytes, Muscle
Papers: Temporal Dynamics and Heterogeneity of Cell Populations during Skeletal Muscle Regeneration
